# positive regulation of cytokine production

Organism: Gallus gallus
Source: Gene Ontology annotations
Aspect: biological process
Evidence codes: IBA biological aspect of ancestor; IEA electronic annotation

Any process that activates or increases the frequency, rate or extent of production of a cytokine.

Genes annotated directly (3):
- LURAP1 (leucine rich adaptor protein 1): involved in, IBA; IEA
- IL15 (interleukin 15): involved in, IBA
- CD14 (CD14 molecule): involved in, IBA; IEA

Genes annotated directly: involved in, IEA (24):
A0A3Q3ASC7, ADRA2A, AGPAT2, AGT, ARFGAP2, C1QTNF3, CADM1, CARD9, CD276, CRTAM, EIF2AK2, EREG, FADD, FGR, GLMN, HHLA2, IL10, IL18, INFG, MIF, PLA2R1, RIPK2, TMEM173, TXK

Further genes annotated to more specific terms (158):
CASP8, DHX58, SEMA7A, NOX1, ADAM10, KPNA2, HYAL2, CGAS, HSPB1, GATA4, PBLD, PTPRC, SCRIB, CEBPB, AFAP1L2, P2RX7, SETD2, NR4A3, B2M, EIF2AK3, IL17RA, TLR4, MAPK11, PRKCQ, ANXA1,
MAPK14, CYP1B1, PANX2, IRF1, IL17REL, UAP1, SORL1, IRF4, SULF2, POLR3A, TLR3, CD200, A0A8V0XI19, CLNK, DENND1B, POLR3B, IL6R, FERMT1, A0A8V0ZVG0, IRF5, RIOK3, ZBTB7B, TBX21, APP, ARID5A,
PANX3, STOML2, LPL, OPA1, PDE4D, ARNT, RSAD2, NOS2, ATF4, SELENOK, TRPV4, TIRAP, PANX1, IL18R1, IRF7, TWIST1, DHX36, ATP6AP2, ARHGEF2, MYD88, PIBF1, IL33R, C1QTNF4, SPTBN1, PCASP1,
A0A8V0X8L8, HIF1A, CD74, IL17RC, HPSE, IFIH1, CSF1R, FLT4, C1orf106, ADCYAP1, CARD11, TANK, CD81, LEP, AKIRIN2, KIT, ARRDC4, PLCB1, PRKCZ, BIRC8, CD34, LAPTM5, MAPK13, ADAM17, THBS1,
RUNX1, CTNNB1, ISL1, TBK1, CCBE1, DDX1, CATH1, POLR3F, IL1RAP, TRAF6, PTPN22, ZFPM1, ARFGEF2, TRIM65, IL12A, BSG, TRAF3IP3, GAPDH, C5, SULF1, NOD1, SIRT1, GATA3, JAK2, HMGB2,
RARA, STAT1, TRIM28, EPHB2, PSEN1, HSPD1, SERPINF2, SETD4, PDE4B, BRCA1, CD36, G3BP1, CLU, TRAF2, DRD2, WNT2B, CRLF2, STAT3, CD226, CD28, RBM47, TMED10, ADIPOQ, LY96, RFTN1,
IL1RL2, IL12B, TOMM70, IKBKE, CYBA, DHX33, USP22, CHIA

Identifier: GO:0001819
Synonyms: up regulation of cytokine production; up-regulation of cytokine production; upregulation of cytokine production
Parent terms: is a regulation of cytokine production; is a positive regulation of gene expression; is a positive regulation of multicellular organismal process
Regulates: positively regulates cytokine production
Child terms with annotated genes: positive regulation of cytokine production involved in immune response (25); positive regulation of vascular endothelial growth factor production (17); positive regulation of type I interferon production (37); positive regulation of chemokine production (22); positive regulation of granulocyte macrophage colony-stimulating factor production (4); positive regulation of type II interferon production (19); positive regulation of interleukin-1 production (16); positive regulation of interleukin-10 production (10); positive regulation of interleukin-12 production (12); positive regulation of interleukin-13 production (5); positive regulation of interleukin-15 production (1); positive regulation of interleukin-17 production (8); positive regulation of interleukin-2 production (13); positive regulation of interleukin-23 production (2); positive regulation of interleukin-4 production (8); positive regulation of interleukin-5 production (7); positive regulation of interleukin-6 production (31); positive regulation of interleukin-8 production (12); positive regulation of transforming growth factor beta production (4); positive regulation of fibroblast growth factor production (2); positive regulation of cytokine production involved in inflammatory response (11); positive regulation of glial cell-derived neurotrophic factor production (2); positive regulation of macrophage colony-stimulating factor production (2); positive regulation of tumor necrosis factor superfamily cytokine production (29)
